Familial GPIHBP1 deficiency ORPHA:535458
Homo sapiens, Enrichr library Orphanet Augmented 2021

Set type: genes associated with a disease
Resource: http://www.orphadata.org/

Genes (101):
- A2M (alpha-2-macroglobulin)
- ABCA8 (ATP binding cassette subfamily A member 8)
- ACACB (acetyl-CoA carboxylase beta)
- ACKR1 (atypical chemokine receptor 1 (Duffy blood group))
- ACSM5 (acyl-CoA synthetase medium chain family member 5)
- ACVRL1 (activin A receptor like type 1)
- ADGRF5 (adhesion G protein-coupled receptor F5)
- ADGRL4 (adhesion G protein-coupled receptor L4)
- ADH1B (alcohol dehydrogenase 1B (class I), beta polypeptide)
- APLNR (apelin receptor)
- APOD (apolipoprotein D)
- AQP1 (aquaporin 1 (Colton blood group))
- AQP7 (aquaporin 7)
- ARHGEF15 (Rho guanine nucleotide exchange factor 15)
- ATP1A2 (ATPase Na+/K+ transporting subunit alpha 2)
- BCL6B (BCL6B transcription repressor)
- BTNL9 (butyrophilin like 9)
- C14orf180 (chromosome 14 open reading frame 180)
- C1QA (complement C1q A chain)
- C1QB (complement C1q B chain)
- C1QC (complement C1q C chain)
- C7 (complement C7)
- CASQ2 (calsequestrin 2)
- CCL14 (C-C motif chemokine ligand 14)
- CCL21 (C-C motif chemokine ligand 21)
- CCM2L (CCM2 like scaffold protein)
- CD34 (CD34 molecule)
- CDH5 (cadherin 5)
- CIDEA (cell death inducing DFFA like effector a)
- CLDN5 (claudin 5)
- CLEC14A (C-type lectin domain containing 14A)
- CLEC3B (C-type lectin domain family 3 member B)
- CLEC4GP1 (C-type lectin domain family 4 member G pseudogene 1)
- COX4I2 (cytochrome c oxidase subunit 4I2)
- COX7A1 (cytochrome c oxidase subunit 7A1)
- CRYAB (crystallin alpha B)
- DEPP1 (DEPP autophagy regulator 1)
- DIPK2B (divergent protein kinase domain 2B)
- DLL4 (delta like canonical Notch ligand 4)
- DPT (dermatopontin)
- ECSCR (endothelial cell surface expressed chemotaxis and apoptosis regulator)
- EMCN (endomucin)
- FABP4 (fatty acid binding protein 4)
- FAM107A (family with sequence similarity 107 member A)
- FHL5 (four and a half LIM domains 5)
- FMO2 (flavin containing dimethylaniline monoxygenase 2)
- FXYD1 (FXYD domain containing ion transport regulator 1)
- GALNT15 (polypeptide N-acetylgalactosaminyltransferase 15)
- GJA4 (gap junction protein alpha 4)
- GPD1 (glycerol-3-phosphate dehydrogenase 1)
- GPIHBP1 (glycosylphosphatidylinositol anchored high density lipoprotein binding protein 1)
- GPR17 (G protein-coupled receptor 17)
- HHATL (hedgehog acyltransferase like)
- HSPA12B (heat shock protein family A (Hsp70) member 12B)
- HSPB6 (heat shock protein family B (small) member 6)
- ITIH5 (inter-alpha-trypsin inhibitor heavy chain 5)
- LGI4 (leucine rich repeat LGI family member 4)
- LMOD1 (leiomodin 1)
- LYVE1 (lymphatic vessel endothelial hyaluronan receptor 1)
- MAOB (monoamine oxidase B)
- MEOX2 (mesenchyme homeobox 2)
- MMRN2 (multimerin 2)
- MYOC (myocilin)
- NDRG2 (NDRG family member 2)
- NOTCH4 (notch receptor 4)
- OPN4 (opsin 4)
- PDE2A (phosphodiesterase 2A)
- PLIN1 (perilipin 1)
- PLVAP (plasmalemma vesicle associated protein)
- PRELP (proline and arginine rich end leucine rich repeat protein)
- PTGDS (prostaglandin D2 synthase)
- PTH1R (parathyroid hormone 1 receptor)
- PTPRB (protein tyrosine phosphatase receptor type B)
- RAMP2 (receptor activity modifying protein 2)
- RAMP3 (receptor activity modifying protein 3)
- RAPGEF3 (Rap guanine nucleotide exchange factor 3)
- RASL12 (RAS like family 12)
- REM1 (RRAD and GEM like GTPase 1)
- RERGL (RERG like)
- RGS5 (regulator of G protein signaling 5)
- RNASE1 (ribonuclease A family member 1, pancreatic)
- ROBO4 (roundabout guidance receptor 4)
- SCN4B (sodium voltage-gated channel beta subunit 4)
- SEMA3G (semaphorin 3G)
- SEPTIN4 (septin 4)
- SLC6A1 (solute carrier family 6 member 1)
- SLCO2B1 (solute carrier organic anion transporter family member 2B1)
- SORBS1 (sorbin and SH3 domain containing 1)
- SOX17 (SRY-box transcription factor 17)
- SOX18 (SRY-box transcription factor 18)
- SPARCL1 (SPARC like 1)
- SYNPO (synaptopodin)
- SYNPO2 (synaptopodin 2)
- TDRD10 (tudor domain containing 10)
- TEK (TEK receptor tyrosine kinase)
- TIE1 (tyrosine kinase with immunoglobulin like and EGF like domains 1)
- TM4SF18 (transmembrane 4 L six family member 18)
- TMEM132C (transmembrane protein 132C)
- TNS2 (tensin 2)
- TNXB (tenascin XB)
- VWF (von Willebrand factor)
